Organism: Drosophila melanogaster
Source: FlyEnrichr library GO Biological Process 2018
Set type: genes annotated to a Gene Ontology biological process

Genes (10):
abd-A, dpp, EcR, H15, htl, mid, pnr, pyr, tin, wg

Set: cardioblast differentiation (GO:0010002)
